Organism: Bos taurus
Source: Gene Ontology annotations
Aspect: biological process
Evidence codes: IEA electronic annotation

Genes annotated directly (2):
- LSR (lipolysis stimulated lipoprotein receptor): involved in, IEA
- ILDR1 (immunoglobulin like domain containing receptor 1): involved in, IEA

GO term: tricellular tight junction assembly
The aggregation, arrangement and bonding together of a set of components to form a tricellular tight junction.
Identifier: GO:1904274
Synonyms: tricellular tight junction formation
Parent terms: is a tight junction assembly
